decreased protein localization to chromatin during meiotic cell cycle
Schizosaccharomyces pombe, PomBase single-locus phenotype annotations

A cell phenotype in which the localization of a protein to chromatin is decreased during the meiotic cell cycle.

Identifier: FYPO:0005576
Synonyms: decreased protein localisation to chromatin during meiotic cell cycle; reduced protein localization to chromatin during meiotic cell cycle
Parent terms: is a abnormal protein localization during meiotic cell cycle; is a decreased protein localization to chromatin
Child terms with annotated genes: decreased protein localization to subtelomeric heterochromatin during horsetail movement (1)

Genes whose perturbation gives this phenotype (1):
- rec11 (meiotic cohesin complex STAG protein Rec11): rec11-5A (amino_acid_mutation, Not assayed or wild type, Chromatin immunoprecipitation experiment) PMID:25579976

Further genes annotated to more specific terms (1):
- taz1 (telomere length regulator)
